Kinase: STYK1 (STY kinase 1)
Species: Homo sapiens
Database: KEA3, ARCHS4.coexp library
Content: genes co-expressed with the kinase across public RNA-seq samples

Co-expressed genes (300):
CFAP65, ST3GAL6, SLPI, OR13D1, BTNL2, SCNN1B, SLC9A5, MTMR11, VENTXP5, RBM47, LMO2, KIR3DP1, CDX1, SLC2A9, SLC25A26, ZNF273, HSD11B2, THNSL1, FAM3D, AGR2, BMX, OAT, KDM2B, ENTPD8, IHH,
BICC1, TMEM54, NXPE4, NHSL3, PARD3B, RPL29P25, LRRC31, PLS1, RPS12P20, PRR15, LYPD8, MYO1A, MALL, DSC2, CCNL1, KLF5, RBMX2, FLNB, GJA8, SKINT1L, FXYD3, ARHGEF16, MPZL2, BAIAP2L1, CEACAM1,
TMPRSS2, CCDC144A, MAL2, GPRC5A, CLCA4, POLG2, ZNF829, BTNL8, PPP1R14D, HNRNPA3P4, MUC17, TNK2, SLC26A3, EPS8L3, CLCA1, EHF, CLRN3, CPNE3, ATL2, BTNL3, ZNF414, CDH1, DNM1P47, AURKB, PHLDA1,
MUC2, KIAA1217, EEF1A1P3, BICDL2, TTC32, ZNF596, MACO1, CLDN3, HDAC1, KRT19, PKP3, MTCYBP22, CFAP100, INTS8, PUM1, A2ML1, PTK6, GRHL2, ST6GALNAC1, ZG16, RPL23AP82, CKMT1A, RSPH3, DCAF17, TJP3,
SLC22A23, PCDH1, KCNIP3, ASPHD1, GCNT3, FER1L6, GLYATL1P4, DAXX, GBP3, KLRC1, BCL7C, NOS1, TLR6, ECD, GSK3B, ARHGEF39, CDC42EP5, SLC44A4, ARL17B, HHLA2, ZNF227, PHGR1, TMC4, GALNT3, POC1A,
SLC36A1, AFAP1L1, TRGJP2, NRG2, UBASH3A, TRIM15, HOOK2, DNAI2, CDC42BPG, IDO2, TSPAN8, NOA1, ZNF589, NHERF4, NXPE1, EZR, ATP8B1, CBLC, PIAS2, CCDC28B, ELP4, MYH14, KIAA1671, ANXA2, CCL28,
TMEM184A, GALNT12, HSPA2, NR3C2, PSPH, POGLUT3, CLDN7, MUC20, SLC5A1, PCDHGC4, EPS8L2, SOWAHB, RP1L1, POLI, CHP2, ELMO3, FOXN3, ST14, TSPAN1, UBE3B, GPA33, MYO5B, CD9, RET, TMEM167AP1,
PDLIM1P2, REXO1L12P, TRBV6-4, TMEM45B, GALNT2, CES2, ABHD12B, SACK1E, GAK, ELF3, ANAPC1, NECTIN4, SDCBP2, TRIM31, RAB25, CATSPERZ, LYRM1, ARHGEF10, SUMO2P8, MEP1A, THEM5, ITGAE, SRSF6, CAPN9, TMEM238L,
CDH12, LGALS4, HNF4G, CD177P1, NSUN3, TRPV3, ARHGEF5, ZNF57, FUT3, SLC35F2, ATP5MC3, MOGAT2, TSSC4, RPL5P21, USH2A, TMIGD1, HRC, FABP1, S100A16, PRR15L, DELE1, ERICH3, DSG2, GNA11, CNR2,
VSIG2, ABHD18, SCNN1A, HEPHL1, GOLGA5P1, PRMT1P1, RAB9B, AP1M2, CDS1, CACNA1G, TTC19, CD27, PTPRH, B3GNT3, MTND4P10, MUC13, CGN, EPB41L4B, CDH17, MAPK6P3, ESRP1, SMG6, TRGV2, KLHDC10, ECE2,
OR3D1P, CEACAM5, CLEC2B, RALGAPA2, MAOA, BTBD10P1, MST1R, NPM1P14, GGT6, UBOX5, SLC9A3, HMGB3P4, DISP3, FBXO38, POF1B, CYP3A5, MYO1D, SLC9A2, EPCAM, KBTBD11, GUCY2C, ALOX12B, TGFBRAP1, LCOR, REG4,
RAPGEFL1, ZNF180, CDHR5, CDHR2, KRT20, CREBBP, TUBGCP5, MS4A12, ATP2C2, ITGA9, CIMAP1A, MISP, CACTIN, SCEL, PIGR, WDR86, B3GALT5, GUCA2A, TCF7L1, PRSS8, CKMT1B, CEP83, SPINT1, BMAL2, SPINT2
